# 15105502

Organism: Homo sapiens
Source: miEAA, miRBase Pubmed precursor

microRNAs (3):
hsa-mir-196a-1 hsa-mir-196a-2 hsa-mir-196b
